sphingolipid delta-4 desaturase activity
Candida parapsilosis CDC317, Gene Ontology annotations

Catalysis of the reaction: an N-acylsphinganine + 2 Fe(II)-[cytochrome b5] + O2 + 2 H+ = an N-acylsphing-4-enine + 2 Fe(III)-[cytochrome b5] + 2 H2O.

Identifier: GO:0042284
Synonyms: delta-4 sphingolipid desaturase activity
Parent terms: is a oxidoreductase activity, acting on paired donors, with oxidation of a pair of donors resulting in the reduction of molecular oxygen to two molecules of water
Aspect: molecular function
Evidence codes: IEA electronic annotation

Genes annotated directly (2):
- DES1 (Des1p): enables, IEA
- SUR2 (sphingosine hydroxylase): enables, IEA
